regulation of synaptic assembly at neuromuscular junction
Caenorhabditis elegans, Gene Ontology annotations

Any process that modulates the frequency, rate or extent of synaptic assembly at neuromuscular junctions.

Identifier: GO:0008582
Parent terms: is a regulation of developmental growth; is a regulation of synapse assembly; is a regulation of neuromuscular junction development
Regulates: regulates synaptic assembly at neuromuscular junction
Child terms with annotated genes: long-term strengthening of neuromuscular junction (1); positive regulation of synaptic assembly at neuromuscular junction (9)
Aspect: biological process
Evidence codes: IBA biological aspect of ancestor; IEA electronic annotation; IGI genetic interaction; IMP mutant phenotype

Genes annotated directly (14):
- lin-7 (Protein lin-7 homolog): involved in, IBA
- akt-1 (Serine/threonine-protein kinase akt-1): involved in, IGI with fsn-1 PMID:23665919; IEA
- fsn-1 (F-box/SPRY domain-containing protein 1): involved in, IGI with egl-3 PMID:23665919; IGI with ins-6, daf-28 PMID:23665919; IGI with ins-4, daf-28 PMID:23665919; IGI with akt-1 PMID:23665919; 4 more
- akt-2 (Serine/threonine-protein kinase akt-2): involved in, IGI with fsn-1 PMID:23665919; IEA
- pdk-1 (3-phosphoinositide-dependent protein kinase 1): involved in, IGI with fsn-1 PMID:23665919
- mkk-4 (MAP kinase kinase mkk-4): involved in, IGI with daf-16, rpm-1 PMID:23665919; IGI with daf-2 PMID:23665919; IMP PMID:23665919
- ins-6 (putative insulin-like peptide beta-type 5): involved in, IGI with fsn-1, daf-28 PMID:23665919
- rpm-1 (E3 ubiquitin-protein ligase rpm-1): involved in, IGI with daf-16, mkk-4 PMID:23665919; IGI with daf-2 PMID:23665919; IMP PMID:23665919; IBA
- ins-4 (putative insulin-like peptide beta-type 1): involved in, IGI with fsn-1, daf-28 PMID:23665919
- age-1 (Phosphatidylinositol 3-kinase age-1): involved in, IGI with fsn-1 PMID:23665919
- unc-104 (Kinesin-like protein unc-104): involved in, IEA
- daf-28 (uncharacterized protein): involved in, IGI with ins-6, fsn-1 PMID:23665919; IGI with ins-4, fsn-1 PMID:23665919; IGI with fsn-1 PMID:23665919
- daf-16 (Forkhead box protein O): involved in, IGI with rpm-1, mkk-4 PMID:23665919
- egl-3 (Neuroendocrine convertase 2): involved in, IGI with fsn-1 PMID:23665919

Further genes annotated to more specific terms (6):
daf-2, spc-1, aex-5, bli-4, egl-21, kpc-1
